Gene set: exocytic vesicle
Species: Homo sapiens
Database: Harmonizome dataset COMPARTMENTS Text-mining Protein Localization Evidence Scores
Description: A transport vesicle that mediates transport from an intracellular compartment to the plasma membrane, and fuses with the plasma membrane to release various cargo molecules, such as proteins or hormones, by exocytosis. (Gene Ontology, GO_0070382)
Set type: cellular component
Association: protein-cellular component associations from automated text-mining of biomedical literature
Measurement: association by text-mining

Genes (90):
- PRAF2 (PRA1 domain family member 2)
- EXOC7 (exocyst complex component 7)
- EXOC3L2 (exocyst complex component 3 like 2)
- TG (thyroglobulin)
- RALA (RAS like proto-oncogene A)
- EXOC2 (exocyst complex component 2)
- VAMP4 (vesicle associated membrane protein 4)
- RABAC1 (Rab acceptor 1)
- PHLDB2 (pleckstrin homology like domain family B member 2)
- NKD2 (NKD inhibitor of Wnt signaling pathway 2)
- DNAJC5B (DnaJ heat shock protein family (Hsp40) member C5 beta)
- RNF25 (ring finger protein 25)
- MICAL3 (microtubule associated monooxygenase, calponin and LIM domain containing 3)
- NSF (N-ethylmaleimide sensitive factor, vesicle fusing ATPase)
- AHNAK (AHNAK nucleoprotein)
- AQP12A (aquaporin 12A)
- EXOC4 (exocyst complex component 4)
- AGBL4 (AGBL carboxypeptidase 4)
- NKD1 (NKD inhibitor of Wnt signaling pathway 1)
- TGOLN2 (trans-golgi network protein 2)
- EXOC3 (exocyst complex component 3)
- ERC1 (ELKS/RAB6-interacting/CAST family member 1)
- SNAP23 (synaptosome associated protein 23)
- RIC3 (RIC3 acetylcholine receptor chaperone)
- ATP7A (ATPase copper transporting alpha)
- RHOQ (ras homolog family member Q)
- SYNJ2 (synaptojanin 2)
- RAB10 (RAB10, member RAS oncogene family)
- MARCHF8 (membrane associated ring-CH-type finger 8)
- PRND (prion like protein doppel)
- RAB8A (RAB8A, member RAS oncogene family)
- BST1 (bone marrow stromal cell antigen 1)
- STX3 (syntaxin 3)
- TPO (thyroid peroxidase)
- EHD2 (EH domain containing 2)
- ARL6IP5 (ARF like GTPase 6 interacting protein 5)
- GOSR2 (golgi SNAP receptor complex member 2)
- MYOF (myoferlin)
- RAP2B (RAP2B, member of RAS oncogene family)
- SAR1A (secretion associated Ras related GTPase 1A)
- ARF3 (ARF GTPase 3)
- RAB1B (RAB1B, member RAS oncogene family)
- CLASP1 (cytoplasmic linker associated protein 1)
- GOLIM4 (golgi integral membrane protein 4)
- IQGAP1 (IQ motif containing GTPase activating protein 1)
- SGTA (small glutamine rich tetratricopeptide repeat co-chaperone alpha)
- SATB2 (SATB homeobox 2)
- EXOC5 (exocyst complex component 5)
- INS (insulin)
- USO1 (USO1 vesicle transport factor)
- MARCKSL1 (MARCKS like 1)
- ATOX1 (antioxidant 1 copper chaperone)
- GLIS2 (GLIS family zinc finger 2)
- CLASP2 (cytoplasmic linker associated protein 2)
- PIKFYVE (phosphoinositide kinase, FYVE-type zinc finger containing)
- SYT3 (synaptotagmin 3)
- STXBP3 (syntaxin binding protein 3)
- DNM1L (dynamin 1L)
- YWHAB (tyrosine 3-monooxygenase/tryptophan 5-monooxygenase activation protein beta)
- VAMP2 (vesicle associated membrane protein 2)
- ASPSCR1 (ASPSCR1 tether for SLC2A4, UBX domain containing)
- MARCKS (myristoylated alanine rich protein kinase C substrate)
- EXOC6 (exocyst complex component 6)
- SYT7 (synaptotagmin 7)
- RAB3A (RAB3A, member RAS oncogene family)
- CR1 (complement C3b/C4b receptor 1 (Knops blood group))
- NOX5 (NADPH oxidase 5)
- DNAJC5 (DnaJ heat shock protein family (Hsp40) member C5)
- ATP7B (ATPase copper transporting beta)
- PTGDR (prostaglandin D2 receptor)
- PLD1 (phospholipase D1)
- RAP1A (RAP1A, member of RAS oncogene family)
- ARHGAP18 (Rho GTPase activating protein 18)
- STARD13 (StAR related lipid transfer domain containing 13)
- REST (RE1 silencing transcription factor)
- AZU1 (azurocidin 1)
- ALPI (alkaline phosphatase, intestinal)
- ARHGAP1 (Rho GTPase activating protein 1)
- PFN1 (profilin 1)
- SYT2 (synaptotagmin 2)
- RAPSN (receptor associated protein of the synapse)
- OSBP (oxysterol binding protein)
- UNC13B (unc-13 homolog B)
- PAX8 (paired box 8)
- VAMP8 (vesicle associated membrane protein 8)
- STX6 (syntaxin 6)
- SRRM1 (serine and arginine repetitive matrix 1)
- LAMP1 (lysosome associated membrane protein 1)
- NAPA (NSF attachment protein alpha)
- FCGRT (Fc gamma receptor and transporter)
